Organism: Bos taurus
Source: Gene Ontology annotations
Aspect: biological process
Evidence codes: IEA electronic annotation

Genes annotated directly (1):
- GATA1 (GATA binding protein 1): involved in, IEA

GO term: regulation of definitive erythrocyte differentiation
Any process that modulates the rate, frequency, or extent of definitive erythrocyte differentiation. Definitive erythrocyte differentiation occurs as part of the process of definitive hemopoiesis.
Identifier: GO:0010724
Synonyms: regulation of definitive erythropoiesis; regulation of definitive RBC differentiation; regulation of definitive red blood cell differentiation
Parent terms: is a regulation of erythrocyte differentiation
Regulates: regulates definitive erythrocyte differentiation
